FAM111B (Homo sapiens): relations recorded in curated interaction databases

FAM111B interacts with ATP13A2 (IntAct/BioGRID) [PMID 22645275]; BAG3 (IntAct/BioGRID) [PMID 26496610]; DNM2 (IntAct) [PMID 32814053]; DTX2 (BioGRID) [PMID 35198878]; EXOSC9 (IntAct/BioGRID) [PMID 26496610]; GRN (IntAct) [PMID 32814053]; HAPSTR1 (BioGRID) [PMID 33660365]; HTT (IntAct) [PMID 32814053]; MAPT (IntAct) [PMID 26402096]; MED4 (IntAct/BioGRID) [PMID 25281560]; MOV10 (BioGRID) [PMID 22658674]; NUP155 (BioGRID) [PMID 34079125]; NUP42 (BioGRID) [PMID 33961781]; NXF1 (BioGRID) [PMID 22658674]; PLEKHA4 (BioGRID) [PMID 31091453]; PRKN (BioGRID) [PMID 35509820]; RIOK1 (BioGRID) [PMID 21081503]; RMDN3 (BioGRID) [PMID 32877691]; RPS10 (BioGRID) [PMID 33961781]; RPS19 (BioGRID) [PMID 33961781]; RPS2 (BioGRID) [PMID 33961781]; RPSA (BioGRID) [PMID 33961781]; SET (IntAct/BioGRID) [PMID 25416956, 32296183, 33961781]; TACC3 (IntAct/BioGRID) [PMID 26496610]; TRIM67 (BioGRID) [PMID 36215168].
FAM111B interacts with WFS1 (IntAct) [PMID 32814053].